# Acot2

Organism: Mus musculus
Source: miEAA, miRTarBase mature

microRNAs (17):
- mmu-miR-466f
- mmu-miR-466j
- mmu-miR-669m-5p
- mmu-miR-466l-5p
- mmu-miR-466k
- mmu-miR-7b-5p
- mmu-miR-466i-5p
- mmu-miR-1896
- mmu-miR-210-3p
- mmu-miR-466n-5p
- mmu-miR-1897-5p
- mmu-miR-298-5p
- mmu-miR-466d-5p
- mmu-miR-709
- mmu-miR-466m-5p
- mmu-miR-129-5p
- mmu-miR-466h-5p
